developmental and epileptic encephalopathy 50
Drosophila melanogaster, Alliance of Genome Resources disease annotations

A developmental and epileptic encephalopathy characterized by delayed psychomotor development, early-onset seizures, severe developmental regression, and normocytic anemia that has material basis in homozygous or compound heterozygous mutation in the CAD gene on chromosome 2p23.

Identifier: DOID:0080419
Synonyms: carbohydrate deficient glycoprotein syndrome type Iz; CDG1Z; CDG-Iz; CDG syndrome type Iz; congenital disorder of glycosylation type 1Z; congenital disorder of glycosylation type Iz
Parent terms: is a early infantile epileptic encephalopathy; is a autosomal recessive disease; is a developmental and epileptic encephalopathy; is a congenital disorder of glycosylation
Evidence codes: IEA electronic annotation

Associated genes (1):
- r (rudimentary): implicated via orthology, IEA based on CAD (Hsa)
